Organism: Danio rerio
Source: Gene Ontology annotations
Aspect: biological process
Evidence codes: IBA biological aspect of ancestor

Genes annotated directly: involved in, IBA (4):
- exosc6 (exosome component 6)
- exosc5 (exosome component 5)
- exosc9 (exosome component 9)
- exosc2 (exosome component 2)

GO term: U4 snRNA 3'-end processing
Any process involved in forming the mature 3' end of a U4 snRNA molecule.
Identifier: GO:0034475
Synonyms: U4 snRNA 3' end processing
Parent terms: is a snRNA 3'-end processing
